# increased epididymal epithelium cell proliferation

Organism: Mus musculus
Source: Mouse Genome Informatics, Mammalian Phenotype annotations of single-gene genotypes

increase in the expansion rate of the cells of the epididymal epithelium by cell division

Genes whose perturbation gives this phenotype (1):
- Gt(ROSA)26Sor (gene trap ROSA 26, Philippe Soriano): Gt(ROSA)26Sor<tm1.1(Loxl2)Acan>/Gt(ROSA)26Sor<tm1.1(Loxl2)Acan> PMID:25759215

Identifier: MP:0014194
Parent terms: is a increased epididymal cell proliferation
